Organism: Mus musculus
Source: miEAA, GO Annotations mature

microRNAs (1):
mmu-miR-29b-3p

microRNA set: regulation of extracellular matrix assembly (GO:1901201)
